Organism: Homo sapiens
Source: DISEASES (Jensen lab), knowledge channel; confidence from 1 to 5

Genes annotated directly: confidence 5, MedlinePlus (28):
CCN6, ANKRD55, STAT4, MIF, HLA-DQB1, TRAF1, UBE2L3, HLA-A, HLA-DPB1, TYK2, PTPN22, RUNX1, HLA-DRB1, LACC1, HLA-B, IL2RB, TNF, HLA-G, IL2RA, IL6, CD247, HLA-DQA1, FAS, PTPN2, SLC11A1,
CTLA4, ZFP36L1, TNFAIP3

Term: ICD10:M08
